Organism: Drosophila melanogaster
Source: Alliance of Genome Resources disease annotations
Evidence codes: IEA electronic annotation

Associated genes (15):
- Alp1 (Alkaline phosphatase 1): implicated via orthology, IEA based on PHO8 (Sce)
- Alp10 (Alkaline phosphatase 10): implicated via orthology, IEA based on PHO8 (Sce)
- Alp11 (Alkaline phosphatase 11): implicated via orthology, IEA based on PHO8 (Sce)
- Alp12 (Alkaline phosphatase 12): implicated via orthology, IEA based on PHO8 (Sce)
- Alp2 (Alkaline phosphatase 2): implicated via orthology, IEA based on PHO8 (Sce)
- Alp4 (Alkaline phosphatase 4): implicated via orthology, IEA based on PHO8 (Sce)
- Alp5 (Alkaline phosphatase 5): implicated via orthology, IEA based on PHO8 (Sce)
- Alp6 (Alkaline phosphatase 6): implicated via orthology, IEA based on PHO8 (Sce)
- Alp7 (Alkaline phosphatase 7): implicated via orthology, IEA based on PHO8 (Sce)
- Alp8 (Alkaline phosphatase 8): implicated via orthology, IEA based on PHO8 (Sce)
- Alp9 (Alkaline phosphatase 9): implicated via orthology, IEA based on PHO8 (Sce)
- CycA (Cyclin A): marker via orthology, IEA based on CCNA2 (Hsa)
- lok (loki): marker via orthology, IEA based on CHEK2 (Hsa)
- phu (phurba tashi): implicated via orthology, IEA based on PHO8 (Sce)
- Rbf2 (Retinoblastoma-family protein 2): marker via orthology, IEA based on RB1 (Hsa)

Further genes annotated to more specific terms (1):
- Dcr-1 (Dicer-1)

Disease: embryonal carcinoma
An embryonal cancer that is a type of germ cell tumour that is located in the ovaries or located in the testes.
Identifier: DOID:3308
Synonyms: embryonal carcinomas; primary extragonadal embryonal carcinoma
Parent terms: is a carcinoma; is a embryonal cancer
Child terms with annotated genes: embryonal rhabdomyosarcoma (1)
